# ArgR-2 iModulon

Organism: Pseudomonas aeruginosa PAO1
Source: iModulonDB, dataset precise364
Method: independent component analysis of an RNA expression compendium
Expression variance explained: 0.24%

Member genes:
- arcA (PA5171): arginine deiminase [Amino acid transport and metabolism]
- arcB (PA5172): ornithine carbamoyltransferase [Amino acid transport and metabolism]
- arcC (PA5173): carbamate kinase [Amino acid transport and metabolism]

Regulator: Anr
Function: Arginine fermentation, Anaerobic growth
Category: Amino Acid and Nucleotide Biosynthesis
Overlap with the known regulon: precision 100%, recall 11%
